# spliceosomal complex (GO:0005681)

Organism: Mus musculus
Source: miEAA, GO Annotations indirect mature

microRNAs (116):
mmu-miR-709 mmu-miR-490-3p mmu-miR-323-5p mmu-miR-668-3p mmu-miR-338-3p mmu-miR-344-3p mmu-miR-5119 mmu-miR-124-3p mmu-miR-339-5p mmu-miR-351-5p mmu-miR-10a-5p mmu-miR-10b-5p mmu-miR-3071-5p mmu-miR-337-3p mmu-miR-1907 mmu-miR-343 mmu-miR-1952 mmu-miR-509-5p mmu-miR-546 mmu-miR-1a-3p mmu-miR-3105-5p mmu-miR-3969 mmu-miR-466e-3p mmu-miR-1896 mmu-miR-669m-3p
mmu-miR-1195 mmu-miR-467g mmu-miR-759 mmu-miR-129-5p mmu-miR-5120 mmu-miR-182-5p mmu-miR-291a-3p mmu-miR-3079-3p mmu-miR-411-5p mmu-miR-344c-3p mmu-miR-133b-3p mmu-miR-24-3p mmu-miR-541-5p mmu-miR-3971 mmu-miR-302b-3p mmu-miR-125a-5p mmu-miR-34a-5p mmu-miR-1264-3p mmu-miR-466n-3p mmu-miR-223-3p mmu-miR-669b-5p mmu-miR-3473c mmu-miR-149-5p mmu-miR-3087-3p mmu-miR-449c-5p
mmu-miR-466a-3p mmu-miR-340-5p mmu-miR-466i-3p mmu-miR-449a-5p mmu-miR-96-5p mmu-miR-5135 mmu-miR-15b-5p mmu-miR-129-2-3p mmu-miR-467f mmu-miR-139-5p mmu-miR-295-3p mmu-miR-5133 mmu-miR-3060-3p mmu-miR-3058-5p mmu-miR-3102-3p mmu-miR-190a-5p mmu-miR-126a-5p mmu-miR-132-3p mmu-miR-3470b mmu-miR-466d-3p mmu-miR-34c-5p mmu-miR-136-5p mmu-miR-497a-5p mmu-miR-322-5p mmu-miR-1298-5p
mmu-miR-15a-5p mmu-miR-3065-5p mmu-miR-706 mmu-miR-1950 mmu-miR-301b-3p mmu-miR-320-3p mmu-miR-717 mmu-miR-3097-3p mmu-miR-302a-3p mmu-miR-3089-5p mmu-miR-362-3p mmu-miR-294-3p mmu-miR-195a-5p mmu-miR-297b-3p mmu-miR-329-3p mmu-miR-3073a-5p mmu-miR-3082-5p mmu-miR-532-5p mmu-miR-129-1-3p mmu-miR-503-5p mmu-miR-125a-3p mmu-miR-1904 mmu-miR-362-5p mmu-miR-804 mmu-miR-125b-5p
mmu-miR-425-5p mmu-miR-155-5p mmu-miR-302d-3p mmu-miR-207 mmu-miR-511-5p mmu-miR-151-3p mmu-miR-665-3p mmu-miR-3102-5p mmu-miR-16-5p mmu-miR-338-5p mmu-miR-9-5p mmu-miR-34b-5p mmu-miR-449b mmu-miR-1199-5p mmu-miR-298-5p mmu-miR-544-3p
